Organism: Homo sapiens
Source: KEA3, Cheng.PPI library
Content: binding partners compiled by Cheng and colleagues

Interacting proteins (71):
ITGB2 TWF2 OTUD4P1 ARMC6 DCD SRPRB SF3A1 LIMS1 MYO1D SMC4 AKT1 DHX36 ATXN10 S100A9 EWSR1 COPG1 PDPK1 IGF2BP1 HSPE1 OTUD4 RICTOR XPO7 DHCR7 GSK3B NOC2L
PARVA PRPSAP1 MTHFD1L ACP6 RPAP1 PCID2 KHK TMSB4X KCTD5 MMS19 CASP9 SLC4A1AP HNRNPL HSPB1 GEMIN4 COPB2 MARS1 RSU1 LIMS2 PARVG NUP93 ITGB1 PPP1R12A MIF FANCI
DDB1 CASP8 PARVB ACACA SYNPO2 NUP205 PUF60 CNIH4 FBL ILKAP PSMB1 ITGB3 VPS26A AUP1 DPM1 UNC45A ERH DNAAF5 PXN CCDC59 CAV1

Kinase: ILK (integrin linked kinase)
